# regulation of axon extension involved in axon guidance

Organism: Homo sapiens
Source: Harmonizome dataset GO Biological Process Annotations
Set type: biological process
Association: gene-biological process associations from curated gene annotations
Measurement: association by literature curation

Any process that modulates the frequency, rate or extent of axon extension involved in axon guidance. (Gene Ontology, GO_0048841)

Genes (15):
WNT3A, DSCAM, VEGFA, SEMA3A, SLIT1, WNT5A, PLXNA3, BMPR2, SEMA3F, MEGF8, PLXNA4, CXCL12, NRP1, WNT3, SEMA5A

Link: http://amigo.geneontology.org/amigo/term/GO:0048841
